Organism: Caenorhabditis elegans
Source: TF2DNA, genes with a predicted binding site upstream (part 1 of 6)

Predicted targets (17942):
Y53C12A.7, ccch-2, twk-20, F45D11.5, cwp-3, C54G6.3, srw-60, snr-3, T14G11.1, C44B9.2, W02D9.2, M153.3, cld-9, wac-1.2, rpl-11.1, T22F3.10, E02H4.7, F35B12.10, C46F11.4, Y49E10.27, rpl-28, nstp-10, F21D5.3, acds-10, Y67H2A.10,
pdhk-2, srbc-84, W06H8.6, ile-2, lhgd-1, sqt-2, T25B2.1, ZK757.2, pgl-3, alh-11, clec-107, F22E5.12, slfl-5, K10G4.3, Y54E5A.2, Y45F10B.13, W09C2.8, F56D5.2, arrd-3, sptl-3, ttr-18, F31E3.12, Y67D8B.2, cpg-7, ain-2,
C25A8.1, Y73B3A.1, F46C5.10, top-2, heh-1, lin-56, ZK546.7, str-158, rps-25, sre-5, coq-1, adbp-2, lips-17, T26F2.1, F33A8.4, C35A5.4, Y34D9A.3, gtnt-26, pup-3, Y61A9LA.7, H40L08.3, cnk-1, Y53F4B.20, nssp-75, D1025.1,
str-154, srh-275, F21A3.11, Y73B6BL.28, sng-1, dhs-30, rpl-11.2, C49A1.10, Y39A3CL.7, fpn-1.1, gpa-4, M57.3, tat-1, idpb-2, Y17G9B.2, col-168, R13A1.7, C29G2.6, F31F4.1, Y59C2A.2, lgc-48, tmem-135, ave-1, srh-127, cyc-2.1,
popl-4, sri-47, C13F10.6, F28A10.7, nstp-8, igeg-2, lin-22, nuo-2, Y7A5A.5, Y65B4A.7, Y92H12BR.7, sdz-14, nhr-252, clec-153, T07D3.2, mps-4, glr-2, K01A2.12, C06E7.2, Y49F6C.7, utp-11, Y97E10AR.4, hus-1, wdr-37, atf-2,
F23A7.8, T20D4.4, ZC581.2, C17H12.3, Y71A12B.2, H34I24.2, pdr-1, fbxc-30, fbxa-116, cnnm-1, dbd-7, R09A1.3, B0554.5, dod-23, ify-1, K09H11.9, mks-5, tric-1B.1, ztf-20, dnj-7, F46B3.9, clh-2, unc-79, nkat-1, mfsd-8.5,
C31G12.1, C27H5.6, W06H8.4, bckd-1B, C04B4.1, C03B1.4, Y55F3C.9, irld-45, dos-1, smim-14, snpc-3.3, T27A8.7, R144.11, ZK354.3, fbxa-141, sox-2, srbc-34, F21D5.9, uggt-2, Y46D2A.1, lin-37, F10G8.2, W03G9.9, Y73B6BL.23, C06B3.16,
C08G9.1, frh-1, acin-1, ncs-5, F16B3.2, sec-31, C09E7.5, tbc-12, col-161, ZK829.1, srx-115, skp-1, rpl-5, srw-108, T02H6.9, Y51A2D.8, ccch-5, Y38F1A.7, D2092.10, Y48C3A.18, W03D2.11, C35A5.6, Y39A1A.3, H29C22.1, F47E1.4,
F58E6.6, F59C6.3, fbxc-48, tofu-1, acs-5, rbr-2, F35C11.6, best-20, unc-108, F39E9.7, gtnt-1, M110.9, Y54H5A.2, plc-2, F10D11.3, W02H5.5, marc-4, C30F2.2, T14F9.2, F31E9.6, F53F1.6, F58G6.3, K02E11.9, timm-17B.2, T08D2.8,
H13N06.7, cep-1, Y105C5B.8, srg-25, T16H12.13, fbxc-20, zmp-6, K04D7.6, aps-1, wshc-4, lin-65, T04C12.11, Y43F4B.10, col-33, F47D12.6, rec-8, kola-2, fbxa-99, got-1.2, let-355, cnc-9, D1086.7, clp-2, CD4.8, Y48G9A.7,
nas-19, nspg-10, abt-5, mam-8, cyp-36A1, T20D4.20, gtnt-39, T07E3.2, cdk-1, clec-97, ztf-29, npr-34, R05H10.7, C49G7.6, acl-6, rrp-1, F07C3.9, K05G3.2, ZK380.4, F31B12.4, nhr-30, nipa-1, rfth-1, Y40H7A.9, K10D11.7,
T27E4.5, ZC317.7, mans-4, gpa-2, cox-5B, K08C9.9, enpp-1, K10D11.2, got-2.1, F56B3.9, cnc-7, soc-1, fat-7, T01D1.3, nlp-59, R11G10.3, rmd-2, shq-1, C16D2.3, phat-3, srh-16, F54H12.7, T11F9.21, stg-2, gtnt-47,
wrt-5, ZC455.1, Y94H6A.2, algn-13, fdps-1, unc-17, patr-1, Y53F4B.36, C10F3.7, clec-59, M03C11.3, rpl-35, srg-51, ztf-25, F54B11.7, F54F7.6, thn-4, lon-2, F46B6.9, Y67D8B.1, Y43B11AL.1, mib-1, yju-2, Y71F9AL.6, H40L08.2,
unc-43, C49H3.16, arr-1, nol-58, rft-1, C06E2.5, ell-1, dgk-5, pck-3, F35C11.7, kin-9, daf-25, tmem-145, ccm-2, Y32B12C.3, met-1, msp-45, R12B2.6, CD4.11, Y110A7A.7, F55G7.1, aman-2, edg-1, pgm-3, mrpl-40,
T06A10.106, B0024.3, nhr-99, ogt-1, C34E11.7, T05A10.6, R05D7.2, vab-7, urb-1, R07E3.1, R186.3, Y37E11B.6, gur-3, F22F1.3, marc-1, F26C11.3, T16H12.9, nas-28, K02A6.3, Y43F8C.18, ZC434.3, W03F8.6, F57E7.4, tsp-8, F22D6.9,
famp-1, C32E12.1, cyn-4, rabs-5, best-6, cyp-35A1, atg-9, eak-7, K08C9.7, tgn-38, srbc-29, popl-7, srx-2, fipr-19, lec-12, idpp-7, srh-241, str-264, cdk-2, pqn-70, clec-19, scl-3, emb-9, C35A5.10, best-2,
K11D12.12, fbxa-210, lpr-6, C05D2.8, wee-1.1, C01B10.7, B0365.9, zip-5, F02E9.7, fbxa-147, manf-1, Y65A5A.2, cest-35.1, C23H5.11, srap-1, C48B4.9, F23F12.3, K10G6.9, T20D4.7, F47D12.7, tut-1, dct-15, nlp-21, F07H5.13, K09D9.3,
H25K10.4, gst-41, F36D3.16, Y46H3C.7, skr-15, C55A1.4, C08E8.2, F59A7.5, clk-2, T24E12.10, C12D5.10, gas-1, trap-3, ins-23, srw-42, iffb-1, Y59A8B.12, jip-1, srw-123, C08F8.6, cut-5, Y47D9A.5, kle-2, C06E7.88, ZK177.2,
acdh-8, crn-2, T04A8.18, hil-1, R04B5.6, clec-63, pes-5, zip-12, nhr-122, srw-119, Y51B9A.6, lin-54, epg-5, col-122, clec-216, dct-19, rpl-29, srx-9, C14C10.2, C13B7.6, let-526, C41G6.16, mpc-1, T08B6.4, madf-4,
C50F2.5, htt-1, fbxa-42, pis-1, ZK899.5, Y75B12B.3, srh-296, fbxc-4, sru-39, pud-4, nhr-174, col-97, gcy-19, C31B8.16, let-413, prpf-4, gst-36, F32H2.7, prx-6, ubxn-2, Y97E10AR.3, srt-12, nhr-59, coq-8, F31D5.7,
nduf-2.2, D1054.18, Y110A2AL.10, clec-5, sec-10, mex-5, B0416.3, oac-24, col-151, atg-16.1, ZC132.2, gpr-2, Y41D4B.6, anoh-2, efl-3, F58D5.2, pde-5, T25B9.6, C41C4.9, vha-4, Y6B3B.9, tag-51, rba-1, sra-36, Y55F3AM.21,
C06C3.4, F31F7.2, R04D3.3, cpt-4, tpst-2, clec-48, rmif-2, pdi-1, T03D8.6, pitr-4, C07E3.3, spp-8, faxc-1, C05D10.4, nlp-36, F26F2.7, C33F10.11, H09G03.1, M199.9, T14G10.8, C07A12.18, F59A1.12, B0207.5, ZK402.5, Y97E10AR.6,
orc-4, nabp-1, ZC373.5, Y69F12A.1, srh-255, C14C6.2, cyp-13B1, F45C12.9, bbs-9, K07C5.2, exc-13, icpp-55, R11E3.2, flp-14, W03D8.10, gpa-18, srv-16, fbxb-46, C05E4.12, mam-6, kin-32, ife-2, F52B11.2, tba-5, gop-1,
glh-3, mbtr-1, far-6, fkh-8, suco-1, nsy-7, T25B6.6, sdz-24, tyr-6, sru-31, clec-161, srt-14, F53C3.8, str-28, F54D11.3, clec-74, F40F12.9, srx-10, F53B1.3, syx-16, srj-49, F08F3.6, ceh-54, dot-1.5, dmd-10,
rabx-5, feh-1, F09C6.13, cyp-32A1, gphr-2, F35G2.5, F47B8.3, linc-97, cyl-1, rgs-8.1, R05A10.1, C49C3.15, F55A4.7, sdz-25, mrpl-10, twk-43, C08H9.18, ule-1, msp-40, T02E9.5, syx-7, C24H10.4, Y54G9A.9, cpf-1, pals-37,
K08C9.5, sec-16A.2, srv-10, fbxa-214, chtl-1, C54D10.4, fshr-1, F36A2.7, nsph-4.3, T05F1.8, ttr-12, F28G4.4, C33F10.12, Y37A1B.7, Y22D7AR.14, T15B12.2, fbxb-88, T26H5.10, F49D11.7, ctps-1, Y106G6G.6, W04C9.6, ippk-1, F36F2.1, F41H10.9,
F36H12.17, spe-12, C35E7.3, T20F5.6, fbxb-98, fbxa-69, T25B9.4, C26B9.7, hsf-1, Y49F6A.5, glr-4, mrpl-17, srab-25, nspa-5, F46E10.3, fbxc-25, gcy-29, F21C10.5, Y22D7AL.16, xpo-7, blos-4, C30H6.9, spe-17, flp-11, dpy-3,
snn-1, str-87, Y52B11B.1, C45B2.8, R12A1.3, spp-11, rga-1, hars-1, C47F8.1, Y51H4A.16, ceh-16, fipr-18, stdh-3, ptp-8, C05C10.2, mrp-1, act-2, ZC513.14, clec-209, oaz-1, ska-3, zyg-1, Y19D10A.1, B0395.3, sre-14,
T08D2.4, F02H6.6, F18E3.12, F52G3.3, bath-21, nstp-2, ttr-42, srz-25, klp-15, klf-3, Y12A6A.1, math-26, F28A10.4, F56D6.13, col-115, pabp-2, C03G5.14, gly-14, lam-2, srsx-8, cat-1, T27F6.7, C46H3.3, F15A4.5, rpc-11,
F43G9.4, F13B12.4, ndub-8, M04B2.4, msp-33, npp-10, Y55F3AM.13, gsp-1, sqd-1, F12E12.1, pde-3, rpl-24, F54G2.2, try-1, K05C4.3, M79.2, best-4, ugt-56, T14G8.3, C49F5.5, Y82E9BL.5, F58F9.6, C30E1.7, F56H11.2, C07H6.9,
mrps-23, fbxb-80, nhr-34, atic-1, rheb-1, R03G8.3, F42G4.2, srw-133, F14B6.2, txbp-3, cest-26, F56H6.3, kvs-1, semi-1, snpc-1.2, clec-166, tbx-42, ZC449.4, ZK185.5, glb-25, ttr-15, cdk-5, C29F9.6, aip-1, figo-1,
fbxa-76, ubxn-5, mrpl-32, sms-1, grl-23, Y38E10A.3, chpf-2, C25F6.1, F55D12.2, csb-1, C06C6.9, acr-23, fipr-21, R148.7, clec-11, K02D10.3, gpap-1, bir-2, F54D5.9, C02D5.2, Y51H4A.21, sre-13, lagr-1, sri-19, edc-3,
F32H5.1, srm-3, Y79H2A.12, kin-34, str-102, pmp-2, gcy-33, fbxc-44, C55C2.3, F15B9.6, asd-1, ceh-13, C27D9.2, R10D12.7, F08H9.2, bath-27, C29A12.22, htip-2, C14B1.7, C14C6.13, srr-6, ttr-44, C06B3.1, msra-1, Y48G1BR.1,
W04H10.1, F28H6.7, T22D1.6, elo-9, fbxb-19, algn-9, R07C3.13, C09G4.4, chk-2, gem-4, ugt-5, Y45G12C.4, pals-33, lgc-47, W08E12.2, bas-1, acr-17, F09E5.3, ing-3, ptrn-1, bgal-2, W06G6.17, nhr-260, Y45F10D.14, rpb-7,
dock-11, nlp-56, T06E6.10, arrd-19, sfxn-1.1, Y69E1A.8, dpy-26, mct-3, srxa-12, rskd-1, sym-2, Y51A2B.2, Y116A8C.465, str-135, F22F1.2, maoc-1, cutl-19, W05B5.1, dyla-1, fbxc-1, C35D10.7, tag-4, plk-3, alfa-1, try-15,
R02D5.8, sulp-5, C04B4.6, D2024.4, F13B12.2, F02H6.2, F37C12.21, F31E3.6, srh-67, K01B6.3, scc-1, F14D2.8, egc-2, C38D4.7, F52B11.5, folt-2, mett-10, B0212.6, ubl-5, fbxa-2, srj-39, C54A12.3, cyp-31A5, txt-11, ppw-2,
K06H6.1, M04C9.4, sre-15, K10G4.15, Y38H6A.5, ccdc-149, C16A3.6, M01G12.9, npp-27, srw-71, C54E10.7, F53B2.5, srz-6, emc-1, srxa-10, srw-38, lmbr-1, T21C12.4, Y71G12B.5, F49D11.10, ZK669.3, Y116A8C.25, C05C9.3, Y39B6A.29, Y48G1BL.6,
ZK546.19, swd-2.2, str-226, Y43F8C.17, F43E2.11, wdfy-2, str-18, Y50D4B.2, fil-1, C03H5.5, fbxa-17, pnc-2, F31A3.5, D2007.1, slc-36.4, C34C6.2, Y17D7B.2, M03F8.6, C38C5.1, nhr-155, pos-1, pho-6, cyp-14A1, plx-2, gsk-3,
str-136, gly-16, C33H5.13, K07F5.6, chil-16, nid-1, fbxa-176, F47C12.6, C40H1.9, mrps-31, skr-3, EEED8.13, Y37D8A.16, ZK177.1, ugt-18, mrpl-46, B0495.9, ZC190.6, nep-19, ppk-3, W03F8.4, ctdh-1, W02G9.4, C32E8.9, Y39B6A.10,
srd-21, Y106G6H.16, F27D4.8, F19C7.5, acr-11, fbxa-195, F54F7.8, rps-27, dbd-14, F54D5.2, srx-45, ttr-27, Y47G6A.18, blos-9, Y57G11B.5, fbxa-65, tre-1, C36A4.4, ccar-1, trxr-2, R02D5.10, irld-30, nhr-137, Y102A5C.2, ehn-3,
math-14, sra-33, str-153, W03D2.9, moc-1, T05F1.7, Y39H10B.3, T07F8.1, mdt-28, F10D7.5, fem-3, F15D3.9, R01H10.4, gst-20, E02H9.6, C44C10.11, cus-2, irg-8, lurp-3, C50F2.4, ttll-9, bub-1, npr-14, pssy-1, ugt-54,
end-3, F02C12.3, lips-13, clec-91, K10H10.9, C17D12.9, T13G4.4, nsph-4.2, C04C3.6, F52E4.5, nmur-1, ntr-2, lgc-18, ZK354.7, T25B6.3, C13B9.2, egg-6, mltn-2, rplp-2.2, ZK616.5, T05A8.6, C08G5.3, Y113G7A.22, T21B10.4, C48B6.4,
cytb-5.2, W05H12.1, F18G5.1, T11F8.2, cyk-7, nlp-19, K01A11.1, Y82E9BL.6, pas-4, pept-2, selt-1.2, ZK177.9, acox-3, pqn-72, W02B12.16, F42H10.6, zipt-17, frpr-9, T02G6.2, csn-2, C05C9.1, Y60A3A.24, K01G12.3, osm-5, pqn-26,
F02D10.6, srx-48, F59D12.5, chat-1, srj-23, cas-2, Y62H9A.14, R12C12.7, srxa-13, atp-2, T20F10.5, sart-3, F18E3.11, Y79H2A.3, ver-2, rpt-4, grh-1, simr-1, acp-7, Y57E12AL.6, C50E10.2, ama-1, W06D4.3, erfa-1, tass-1,
ZC449.5, srx-104, dhhc-12, Y38F2AL.12, K06H7.7, F11A5.13, hpx-2, rnr-2, srz-78, Y106G6H.1, C08E3.13, twk-16, W02D9.8, clec-165, C09B9.2, B0228.7, Y73B6BL.20, T27A3.8, srd-25, haf-3, sur-7, F10E7.9, R10E4.7, srv-24, cft-1,
pigb-1, sly-1, srw-20, srbc-26, C15H7.4, nfi-1, nspd-6, citk-2, Y54G11A.4, C13A2.10, R01H2.7, nubp-1, trpp-3, nhj-1, atx-3, ced-9, mec-9, C49A9.2, ZK1053.6, nosr-1, ceh-5, puf-6, K08C9.10, ubq-2, bmk-1,
F55A11.4, T25D10.4, F35C11.3, cit-1.1, C17C3.15, C14B4.2, BE10.5, B0041.8, F55G1.1, ZK355.8, C17B7.9, pbo-4, Y50E8A.1, Y11D7A.19, nte-2, ptr-9, unc-71, mppa-1, sig-7, Y53H1C.3, fbxa-164, T26G10.4, Y27F2A.11, gpn-1, ugt-57,
F59A6.4, pad-2, ndus-8, sre-55, srsx-34, cdd-2, coq-6, srsx-11, try-12, C50D2.10, idpa-2, abu-11, ser-5, ethe-1, W08F4.7, F59B1.4, Y11D7A.7, tag-281, nhr-28, gpd-2, K12H4.5, F29G9.1, nhr-26, arrd-14, lin-49,
nlp-41, cyp-33C9, C17C3.5, timp-1, Y32F6A.4, C34B2.4, B0511.17, rab-33, F54D1.6, srh-33, col-86, C26B9.2, Y6D1A.1, ceh-100, nhr-216, rpl-36, spe-47, ntl-3, faxc-2, fbxa-53, F53E10.6, R13D11.10, K08D8.12, srb-13, K02E11.5,
mrpl-50, F45F2.10, lsy-13, sdz-20, srw-134, twk-44, ech-2, srbc-61, R09E10.5, acbp-7, H08M01.1, fbxa-82, vha-1, lgc-27, ins-20, idha-1, gst-28, Y92H12BL.1, odd-2, T22B2.2, F16D3.6, T09E11.10, F59C12.3, mtpn-1, H31B20.2,
srv-4, ador-1, C18B10.6, catp-1, mdt-17, pes-2.2, natc-2, ZK892.3, F13B6.1, acc-1, fkb-4, syd-2, cyp-33C2, C31H5.5, C08G9.2, lin-13, tkr-3, sri-67, paf-2, mrps-34, osg-1, Y51H4A.937, skr-7, mfsd-10, H04D03.6,
C15H9.5, F45G2.7, F16G10.3, K06B9.2, nrfl-1, ttr-59, twk-48, T24C2.3, rme-1, dpf-3, C38C3.7, ZK1128.7, C03H5.4, rdy-2, F17E9.15, Y73B6BL.45, Y43C5B.3, C02F12.8, F57A10.2, T10C6.6, txt-2, Y73B6BL.270, ddx-35, B0228.8, F07F6.7,
ugt-15, Y59H11AM.1, C18H7.6, acd-4, chts-1, egg-3, ZK1240.9, vgln-1, eat-17, cdh-5, K07A12.1, fbxa-21, elo-7, nova-1, aat-8, srd-53, bgnt-1.6, cht-4, Y42G9A.3, picc-1, aakg-5, T06D8.2, dhs-24, M03F8.5, clec-13,
F26H9.5, gst-21, exos-8, Y82E9BR.2, Y50D7A.1, ZK328.6, faah-3, phb-2, gst-37, C06A6.7, C28C12.12, cdh-7, srh-8, frm-1, metl-1, F10C1.3, Y49F6C.6, sth-1, nhr-219, apm-3, T21E8.6, Y71F9AL.11, afd-1, ins-9, clc-32,
pid-3, gpdh-2, twk-18, R01H2.4, aat-3, Y71G12B.23, H20E11.3, nhr-38, glt-4, K10G4.10, Y38H8A.7, M04C3.1, psa-3, fubl-1, F53B1.8, cutl-25, cyp-13A6, grl-9, T28C6.5, chil-6, R05D11.9, aqp-5, grd-13, otub-2, Y55F3BR.11,
ins-39, pfas-1, spe-54, xpa-1, T23B3.6, unc-41, csp-3, F26F2.8, C54E10.10, dpy-8, acp-6, ipgm-1, Y75D11A.1, hmg-5, cest-2.2, Y34F4.3, rcor-1, W07A12.8, clec-112, W04E12.3, Y46G5A.39, wrt-6, K09H9.8, F53B6.13, F55C9.6,
oma-2, glr-9, srbc-45, cids-1, ptr-22, ZC84.7, etfm-1, F23C8.12, srh-231, col-126, F35F10.1, C54D10.13, madf-6, R11D1.13, cyp-35A3, lig-4, fbxa-11, VB0395L.1, his-48, npr-17, srfb-1, ZK185.3, acr-12, slc-36.1, F54D5.7,
C27H6.8, E03H12.9, chl-1, gba-4, srx-137, mfsd-8.4, phf-10, ttx-3, mrps-14, clc-3, tspo-1, F35H10.10, C05E11.3, Y59E1B.2, rbg-2, C40H5.2, lido-3, F18A11.5, H40L08.1, srz-67, F58F9.8, btb-12, ears-2, ZK1127.12, samt-1,
pcaf-1, C41G6.12, T05C12.8, C05A9.2, bag-1, ver-1, T09E11.3, K08D10.9, C14A4.8, acc-2, F35G12.12, ssu-2, swt-3, lgc-39, F55G11.1, xbx-1, pqbp-1.2, Y18D10A.21, hpd-1, pgp-1, srg-29, C47G2.8, Y32B12A.4, nhr-227, R06C1.6,
Y17D7C.6, clec-98, srd-75, lam-1, ZC477.2, spp-23, idpc-1, sosi-1, nhr-179, F53F4.11, F08F1.4, K02E7.12, set-24, rde-10, crtc-1, nep-10, rad-54.L2, str-37, zipt-2.2, F46C5.6, T10B11.6, dec-7, F16G10.14, C06A5.3, Y45F10D.16,
nssp-73, pab-1, nssp-79, fzy-1, col-87, F59H6.2, W05H9.2, F13G3.12, Y56A3A.7, msp-77, T28A11.17, C14C11.4, Y71G12B.31, hrde-2, srd-28, clec-82, ZC412.9, snb-6, F47G9.4, smg-1, gtnt-24, rpl-35A, lron-13, H23L24.1, Y73F8A.12,
ZK697.8, T03F7.5, rnp-2, dct-17, srz-1, R03H10.2, fbxa-155, T05F1.9, Y47H10A.3, che-2, unc-9, cogc-1, F52A8.1, clec-167, ced-3, gmpr-1, C02B8.7, K10H10.13, F13D12.3, C54C6.4, K11C4.1, frm-3, pold-1, clec-151, T18D3.5,
VZK822L.2, F59D12.3, his-42, F47G4.4, srsx-17, clec-264, Y43F8C.7, ykt-6, R06C1.4, C32H11.11, pugs-1, mrg-1, C54C8.4, T24A6.17, nlp-20, sre-46, srh-178, C06E1.7, srx-16, F09C6.11, ttbk-2.2, nhr-269, Y106G6D.1, K04F10.1, W02H3.3,
unc-4, gtnt-18, ZK896.5, dpy-18, Y58A7A.3, cest-9.1, C25A1.15, twk-8, R01B10.2, C18E3.1, M01B2.12, fbxa-211, str-20, F09B12.5, ciao-1, gei-6, B0554.3, C39B5.14, Y17D7C.2, C34G6.3, H01G02.4, frpr-15, F13H8.11, F45E1.5, tbck-1,
clec-15, C06B3.7, K07A1.13, ZC581.10, clec-231, F52F12.9, F01G10.5, irg-5, C32H11.4, glf-1, ZC155.2, riok-2, irld-31, cbp-1, srx-111, ugt-53, Y47D7A.3, delm-2, fbxa-50, C48E7.7, VY35H6BL.1, C32E8.4, ifa-3, slc-17.7, hpo-9,
egrh-1, glna-1, clec-256, C35E7.6, sre-43, Y50D4C.6, lpd-3, gab-1, str-92, C15H9.4, F14B6.4, srlf-24, W03D8.2, srh-190, F28B1.3, aipr-1, sdf-9, R13A1.10, mdt-10, F23C8.11, F54E12.2, E02H9.9, natc-3, fbxc-3, frpr-10,
Y57G11C.33, mob-1, twk-25, T25B9.2, M117.1, let-23, ekl-7, rol-3, sqv-2, tbc-17, srbc-71, cfz-2, M02F4.1, Y4C6A.3, phy-2, clec-176, C47D12.5, K05B2.2, prx-3, adah-1, atg-16.2, dhs-29, mau-8, rnf-1, K08D12.8,
str-238, fbxb-96, F22F7.2, C52G5.3, Y54E10A.6, pak-1, F15D3.5, Y55B1AL.1, Y48A6C.6, pqn-29, clec-157, bro-1, dylt-2, ZK622.1, T05A8.2, mlt-9, fcp-1, C10C5.4, srv-27, sru-33, C24H12.1, Y40B1A.2, sftb-1, nspb-10, oig-3,
ttr-40, F52G3.1, F44E2.3, C04G2.10, ned-8, str-180, C34B4.3, C08B6.2, T13C5.10, sru-36, stim-1, smrn-1, srh-122, ecps-1, dolk-1, ZC262.2, psf-1, gcst-1, ebp-3, str-168, T05F1.5, C48B4.3, stip-1, jtr-1, Y51F10.3,
ZK896.4, cyb-2.2, C12D5.4, scav-3, T10B9.14, nhr-120, Y37F4.4, hsp-16.20, nhr-65, K01A2.6, T03F6.3, Y113G7B.28, T27C5.10, hadb-1, C10A4.10, C49A9.6, clec-194, flp-6, F55F8.2, sdhd-1, Y57A10B.7, Y49E10.10, F53A2.11, skr-19, D2096.11,
W09H1.3, K11G12.6, C30F12.5, R05H5.3, unc-64, frpr-1, osm-8, T04A8.13, ssp-35, W03F9.1, F09C8.1, glrx-21, F45E1.1, F28B1.4, ahcy-1, mtr-4, ZC302.3, mel-28, C09F12.2, ZC443.2, K12C11.5, srz-72, F13C5.5, gpla-1, ugt-36,
F35H8.4, nhr-291, flp-5, srw-140, fbxb-107, sri-48, elt-6, irld-67, T12F5.2, cox-6B, nekl-3, hpl-2, oat-1, R06A10.3, Y73B6A.6, stn-1, F09G2.8, spe-43, T06E4.7, dxbp-1, eor-1, C02F12.5, Y69E1A.3, Y55D5A.3, rbm-22,
his-70, F26C11.4, F40F11.3, cest-8, F41D3.9, C17E7.12, fbxa-24, srh-2, srj-45, K05C4.2, mms-19, C33D9.13, nlp-62, prg-2, ZK287.4, dyn-1, pck-1, lgc-53, nhr-131, htp-3, fbxa-125, rars-1, Y55F3AR.2, dnj-10, dph-3,
W02H5.16, ZK742.4, R08A2.5, C11G10.1, ehs-1, Y47G6A.26, F57A10.4, T24G10.2, Y7A5A.2, cnnm-2, Y39B6A.25, D1007.9, srz-4, C24H12.11, B0218.5, cpb-1, kola-3, W02D7.12, mes-2, F12F6.8, F46B6.10, trp-2, dnj-3, str-240, ist-1,
nhr-215, T22C1.6, nprl-2, tor-1, K07H8.2, gars-1, unc-11, nhl-1, pugs-2, nas-38, W08F4.13, Y51F10.4, C16C8.19, srt-1, ada-2, rsp-2, clec-168, W08G11.1, pgph-3, ttn-1, rcd-1, cox-19, tmie-1, C33C12.10, Y48G8AL.12,
Y45G5AM.5, pals-5, gly-5, F36F12.4, T07H6.4, srd-59, nhr-147, C48B6.10, F41D3.6, cal-4, T15B12.1, ccdc-55, F38B6.3, tsr-2, hum-1, F19C6.3, mrps-27, rnf-145, Y47G6A.15, T26C11.2, pxd-1, W03A5.1, sre-54, lin-53, F38A5.8,
gly-7, nfyb-1, C33D3.5, nrde-2, otub-4, B0336.12, K11D2.4, C03C10.7, drn-1, zig-3, mam-2, sdz-9, mom-2, F41C3.8, str-209, C24A11.2, T06A4.1, str-67, ZK1098.9, F41F3.8, ZK688.9, F22E12.3, K02E7.7, clpr-2, rpia-1,
nduf-9, F55C9.3, F52C6.4, cyp-37B1, H10D12.2, sru-12, F55C10.5, Y73B6BL.44, pkc-2, cpna-4, flp-16, F59A7.2, M04D8.8, srg-68, mbk-2, str-64, unc-94, rpt-5, C49A1.1, Y55F3BR.10, srh-269, ztf-6, neg-1, ZK783.3, Y110A2AL.1,
dnj-4, R160.10, bath-2, C08B6.6, K07A12.5, C04B4.2, Y26E6A.2, R05D7.7, acp-3, gst-6, C15C8.6, R05H5.7, fbxa-86, C04F12.7, wdr-12, latd-1, Y37A1A.4, sepa-1, Y41G9A.10, Y49F6C.2, mel-26, str-33, dpm-1, C17H12.12, pges-2,
srb-8, K01A2.4, cas-1, C31C9.7, C45G9.10, fars-2, fbxa-57, twk-29, C32D5.12, Y48G1C.7, nspg-11, T20F7.5, R12E2.8, tag-77, fitm-2, nlp-39, hrpa-2, C01F1.6, atl-1, lpl-1, irld-65, marc-3, C49G7.7, ent-2, prx-11,
oac-7, spt-4, rpoa-2, nspg-5, sri-32, lron-14, gcy-25, col-155, fat-2, dpl-1, T08G5.9, ulp-2, ZK792.5, eak-3, nhr-230, str-19, mec-5, cul-4, F19C6.5, fbxa-222, rnr-1, dzpr-1, nhr-264, T05C3.2, Y37H2A.7,
spl-1, C52E2.3, F39E9.6, F20B6.1, cyb-2.1, epg-4, glb-14, F08G12.5, madf-1, C46E10.1, sams-1, eif-3.J, C31E10.4, srb-15, sri-73, let-19, zfr-1, mtss-1, eif-2D, ubql-1, srh-298, Y6E2A.7, cah-6, trap-4, M05D6.3,
ZK994.6, npr-7, C33D9.3, C36C9.4, set-14, Y2H9A.6, M02G9.4, mdmh-35, pdpr-1, F55B11.4, pqn-65, srj-40, emc-3, B0250.8, irld-44, F44E5.3, srh-132, ribo-1, Y32H12A.1, irld-27, ctr-9, tomm-22, F08F1.9, str-227, Y48A6B.8,
C14A6.7, str-261, R186.8, bcl-11, F20D1.3, C46C2.3, nssp-65, cya-2, M01G5.1, lmtr-5, C48B6.9, clec-132, nhr-21, C01B4.8, F58F12.1, sir-2.3, F41E7.6, F18A11.2, F08A8.5, tlk-1, col-174, F17C11.11, ebp-2, sri-74, B0310.2,
C08F11.10, rgs-10, str-246, cec-1, R102.10, Y64H9A.2, D2030.2, fbxc-19, ZK973.9, grk-1, cec-10, T14G8.4, wdr-5.1, kel-10, hpo-19, iars-1, fubl-3, Y71G10AR.4, Y81G3A.1, mog-7, sdz-23, D1005.2, C24A11.6, C13A2.12, C34F11.5,
hrpc-1, gip-2, vab-8, nhr-57, C30G12.2, maph-1.3, clec-213, M01H9.2, frpr-6, wdr-46, Y51H7C.10, M04C9.2, iff-1, vha-6, msp-79, cgef-1, ipp-5, chil-19, nspe-3, E03H4.8, zipt-3, bec-1, cyn-11, K09F6.9, pgm-1,
rpb-4, F57G9.3, let-805, C47E8.4, ZK402.2, F02H6.71, icl-1, ech-7, C31H1.5, M28.10, F36D3.1, nssp-5, Y69H2.15, hrg-11.2, clec-121, T15B7.14, F07E5.4, fbxa-221, moc-2, egl-27, bmy-1, C49F8.1, F42A10.9, oac-48, F23C8.1,
mrpl-16, F28D1.6, mpst-2, dep-1, mab-3, C47E8.9, clec-33, col-38, K09H9.5, srsx-25, C46H11.3, fbxl-2, F53A9.8, uda-1, npr-1, 21ur-15455, unc-68, sri-10, nhr-31, fbxc-27, pals-39, tag-96, ced-12, F53C11.1, C37C3.11,
F28A10.1, Y47G6A.13, puf-5, C05E4.7, sek-3, 21ur-2108, C16A11.2, srv-8, trpp-5, F14F8.8, elo-4, npr-13, rig-3, cyn-12, camt-1, gldi-1, sto-6, str-106, ZK1320.2, sek-4, K08D10.5, vps-33.1, zyx-1, C15C8.7, aps-3,
ZK1290.10, R13A5.11, sre-33, npr-42, F44E7.9, Y52B11A.19, rpl-34, F30A10.11, ZK686.3, C14A6.6, ets-4, nlp-90, attf-6, deg-3, srt-43, Y73B6BL.29, jmjd-3.3, C02F5.13, dlc-6, C03B8.3, Y53G8AM.7, srh-289, T09F5.2, miz-1, ikke-1,
rbm-12, F52E1.17, cyp-13A7, slc-5A12, psf-2, cnc-4, Y48G8AL.15, unc-47, trm-1, mrpl-48, C54H2.4, srbc-39, D2023.6, C46H3.1, M195.2, lap-1, Y32B12B.8, wshc-2, fbxb-10, pei-2, gtnt-33, spc-2, F15E6.10, F30F8.10, F53A10.2,
dsbn-1, nspa-6, F28F8.9, gpa-15, gcp-2.1, B0205.8, atf-7, W04G5.16, lgc-16, E02H9.4, unc-58, T19D12.6, ari-1.4, M03A8.3, rpl-9, aman-1, wht-6, cls-2, hpo-39, T12B3.3, Y56A3A.33, F38A5.6, ZC434.4, ced-13, mog-2,
scl-14, sbt-1, atad-3, col-55, C47E12.14, puf-11, gtnt-13, C40C9.3, F28F8.7, trim-21, str-96, Y44A6C.1, gln-1, zig-11, T01C4.8, clec-120, C05C10.8, K12H6.10, W03D8.3, T05C12.9, EEED8.18, F15G9.6, R02D5.9, sluh-7, ZC13.10,
srx-56, F45E6.1, gldi-9, tub-1, C29F4.3, F26D2.13, unc-104, Y39F10C.1, srw-43, R07C12.1, Y57G7A.8, ndrr-1, sde-2, clpr-4, ahsa-1, fbxb-75, C28C12.11, T19A6.1, F47B3.3, 6R55.2, spch-1, Y43F8B.22, C38C6.5, thn-6, spig-7,
K03H4.2, ifta-2, noca-2, bre-2, gmap-3, Y71H2B.8, C38C3.6, F36H9.7, Y24F12A.1, C32D5.7, sra-12, R10F2.6, nhr-225, C53D5.3, pqn-27, K02E11.11, C06B3.6, set-27, amt-2, snpc-1.3, H12I19.116, klp-20, chn-1, B0464.9, cutl-8,
srt-17, prmt-1, gar-1, sre-44, F47B10.9, msp-36, R10E11.6, ZK856.16, T04D1.2, clec-51, clec-189, vamp-8, T19H12.2, sbsp-1, F27D9.3, nhr-109, srh-61, nspf-2, daf-31, fipr-13, F19C7.2, str-190, ncx-1, ubc-19, F39F10.3,
lfe-2, nhr-41, ttc-17, tin-9.1, tmem-189, lin-12, cey-2, T26A5.2, glp-1, eat-20, wapl-1, C35E7.9, asp-6, C49H3.12, fbxc-58, ZC21.6, F42G2.2, oxi-1, B0393.8, zfp-2, acox-1.5, C46F2.1, gda-1, spe-29, nhr-77,
sra-10, orc-3, clec-28, srh-22, gadr-2, F13D12.5, apn-1, fipr-1, F09E10.7, clec-55, gba-1, C18H2.5, fkh-5, T24D5.6, mdt-9, C25G4.8, W05E10.5, srxa-4, pals-20, C30B5.6, fbxa-63, npr-20, cut-4, B0281.6, ugt-11,
H16D19.3, cyp-34A5, ensh-1, Y48G9A.11, srg-39, C09G5.7, tag-329, Y57A10C.9, cut-6, F38B6.4, asp-4, rbm-3.2, lips-12, F35A5.8, C01A2.1, wdr-48, T16G1.3, fbxa-197, memb-1, rom-4, npr-18, gbb-2, F55A3.7, F16G10.1, ceh-23,
msrp-3, Y40B10A.4, spex-2, eng-1, srbc-58, T10C6.10, chil-9, F13H10.3, egas-4, srh-135, clc-17, lin-66, ugt-48, K08H2.4, F52E10.3, F35H8.12, abhd-11.2, fbxa-77, ucp-4, ubc-25, D2045.9, C45B11.9, sar-1, E02H9.3, T08H4.2,
C09G1.4, nssp-56, C17G1.14, F53B3.3, srz-90, F56D6.14, srw-142, srd-42, B0244.11, srx-20, nhr-53, F10G7.5, lcmt-1, slrp-1, F53F4.12, imp-1, ztf-7, rps-15A, Y95B8A.2, T04A8.7, Y71G12B.35, pola-1, acbp-8, pad-1, srsx-37,
K02E2.7, C09H10.9, plpp-1.2, ZK154.6, clec-110, nhr-142, wago-2, clh-3, C01C10.2, fbxa-209, F58G1.2, fbxa-14, glb-9, C23G10.7, snx-13, hyl-2, E01G4.5, clec-87, W02D9.7, mdt-18, pmr-1, srz-56, nssp-19, hlh-28, T22D1.8,
srj-7, F36A4.2, pccb-1, nprl-3, zipt-7.1, dmd-4, F40A3.3, Y75B8A.39, F55A3.6, toc-1, srz-60, btb-20, C05B5.11, C25A8.5, taf-6.1, W05F2.4, inx-13, F40E3.5, srw-100, F53A2.9, B0496.6, nssp-47, fbxc-37, T10C6.16, zipt-9,
mboa-5, srh-199, mrpl-2, F07F6.1, algn-14, nefr-1, hlh-25, nepr-1, nhr-75, F40E3.7, ceh-91, F59E12.1, gst-30, F36A4.4, T25E12.16, fipp-1, mrpl-12, tdrd-3, mrps-11, lipl-6, Y37H9A.5, B0294.3, Y116A8B.4, mrpl-24, vps-18,
ctsa-1.1, cup-4, slc-25A51, acer-1, R09H3.2, C40A11.4, F07F6.8, K09C6.6, F18E9.7, nspa-4, cpg-9, chil-10, srh-142, acc-3, ugt-22, ttr-52, suex-1, btb-9, clec-75, nhr-47, folt-3, K10B2.4, F16G10.13, R05G9.3, ceh-88,
set-3, ceh-32, pigx-1, C50B6.7, T08G5.2, F19G12.10, Y39E4B.5, sec-23, gcp-2.2, ncam-1, Y46E12BR.1, nlp-8, ZK632.2, gcy-12, ugt-58, ulp-5, T02G5.4, R106.1, grl-7, C16A11.3, Y73F8A.13, snx-3, ZC504.1, ttx-7, ZK121.2,
col-19, Y46E12A.3, inso-1, pcn-1, Y39A3CL.3, F46F2.4, mecr-2, R148.5, magu-4, T11F9.13, 21ur-12337, mrps-18B, Y48G1A.2, C33A11.2, srsx-2, K09C6.2, gtl-1, trf-1, fbxb-95, F53F8.5, str-15, R02C2.7, gsox-1, F33G12.7, hex-5,
gtf-2H5, C17F4.7, cank-26, M106.7, mak-2, cpna-3, ergo-1, tbb-2, T26A5.6, Y34B4A.7, srz-15, lin-26, srh-69, Y43D4A.5, Y62H9A.10, F58D2.5, srz-79, far-8, sri-42, F25H5.10, Y44E3A.1, C44F1.1, ceh-38, math-41, srh-79,
K03B8.8, W02B3.3, C29F7.3, cee-1, Y17G9B.5, flh-2, syp-5, fbxb-104, C50F4.4, W05H12.2, F55A11.1, T08D2.5, F33E11.3, ZK643.5, Y51A2D.13, F10D11.2, del-2, C13G3.1, F14B8.4, sphr-1, srbc-25, F01F1.15, fbxa-216, Y43F8B.10, C33C12.12,
rab-35, bus-28, ttr-13, C33E10.10, srz-37, Y38F1A.4, C24D10.9, C05B5.1, rnt-1, asp-15, F54C9.9, zmp-2, srt-33, Y48G1C.13, lgc-49, Y5F2A.3, fbxa-39, H24K24.2, acr-7, pifk-1A, hcf-1, str-97, attf-4, H39E20.1, C49C8.6,
F08F8.9, abu-15, sra-25, lias-1, mboa-1, flad-1, ptr-6, T28A11.20, srh-212, Y92H12A.2, fbxa-106, T10C6.2, helq-1, del-3, nxnr-1, str-108, F56H6.2, B0563.6, cutl-22, C05E11.7, ZK688.5, T23G4.127, K02D3.2, R05D3.9, col-42,
K10D11.5, cpn-1, F49C12.1, C03B1.14, gcy-17, epg-8, 21ur-10290, Y32B12A.5, T05A7.6, vig-1, srr-9, F23F1.5, C38C3.8, F54F2.9, Y56A3A.16, paml-2, pnpt-1, rop-1, T12G3.4, clec-31, str-118, ceh-24, C50E3.7, ptr-23, enri-1,
Y55F3BL.4, cdkr-3, fbxa-15, dhhc-2, str-57, F40G9.12, B0454.26, ipla-2, kxd-1, T08H10.3, pink-1, C04E6.5, C17F4.3, T07C4.3, ZK418.5, C15C8.8, F17B5.8, Y59E9AL.36, K09H11.15, sax-7, srj-6, dod-3, sfxn-1.4, elpc-1, C05C12.5,
C15A11.4, cil-7, metl-2, egl-43, sup-18, gtl-2, W06F12.2, mfsd-13.2, T14A8.2, scl-17, C34B4.2, Y7A5A.8, F57B10.8, swt-2, ubc-7, Y92H12BR.4, spgt-1, ptr-8, C39D10.1, swsn-4, Y62H9A.4, K02A2.1, F52G3.4, mrps-22, prdm-14,
H14E04.3, cyn-15, spd-3, ddn-2, F26F2.1, rnh-2, swip-10, lntl-1, srd-50, baf-1, fipr-2, iglr-1, dhhc-13, F23C8.3, mltn-4, T13F3.6, cct-7, C08E8.10, C41D7.1, C42C1.6, glr-10, srxa-18, srw-47, F21H7.12, mage-1,
F35D2.2, BE10.1, C47C12.2, fbxa-196, mrpl-1, C28D4.8, K06A4.2, best-5, F09G2.2, gck-3, F43C9.1, subs-4, bam-2, lbp-8, F48C1.11, D2062.4, lido-14, npr-37, T05H4.3, R12C12.8, cyp-29A2, B0303.16, srv-5, Y37E3.17, ptr-3,
gst-39, ZK354.2, F22D3.5, rsa-1, srd-3, fbxa-190, F23D12.8, sri-9, K09B11.5, B0238.13, tag-250, srd-64, C09G9.8, ddx-27, agl-1, Y32G9B.1, madf-3, sri-5, kcmf-1, daf-28, sru-6, cyp-13A4, Y18D10A.2, ptr-18, che-1,
srt-44, irld-3, dmsr-14, klf-2, C50H2.13, snu-66, F54C1.6, Y32F6B.1, K09H9.1, rnp-4, srp-5, Y48E1C.2, bath-10, nrsn-1, txt-18, srw-130, bath-40, pgp-4, linc-4, Y106G6G.4, nath-10, F38H4.3, C39B10.5, deg-1, Y59E9AL.5,
dlc-1, fbxa-80, gex-4, C34C6.3, srb-7, lact-9, F55C12.6, dpy-4, D2085.7, Y55B1AR.3, set-5, dot-1.3, F21D5.4, rsu-1, Y53G8B.3, mstr-2, Y113G7A.16, col-77, srt-68, srh-71, srh-201, W04G5.3, srh-281, D1086.10, srh-169,
Y38C1BA.4, Y73C8C.10, scl-24, folt-1, btb-7, C05C12.6, R07E3.4, parn-1, srx-67, fbxa-135, T05H4.15, klp-6, F31E8.1, tns-1, C01G10.18, snf-10, scrm-4, srh-55, msh-5, str-204, F13A2.4, C06H5.13, F41H10.3, ZC449.2, Y43F8B.15

Transcription factor: hmg-12 (High mobility group protein hmg-12)
